Organism: Homo sapiens
Source: HGNC gene groups

Members (4):
MIR3179-2, MIR3179-1, MIR3179-4, MIR3179-3

Gene group: MicroRNA MIR3179 family (MIR3179)
Identifier: HGNC group 1868
Parent terms: subgroup of MicroRNAs (MIR)
